Organism: Homo sapiens
Source: Enrichr library DisGeNET
Set type: genes associated with a disease
Resource: https://www.disgenet.org

Genes (71):
ABCG1, ATP8A2, BDNF, BDNF-AS, CARTPT, CCKAR, CLOCK, CNR1, CNTF, CNTFR, COMT, CRH, CRHR1, CRHR2, CSF2, CUX1, CYP2D6, DLL1, DRD2, DRD4, ESR1, ESRRA, FTO, FXR1, GABBR1,
GH1, GHRL, GHSR, HCLS1, HDAC4, HTR1D, HTR2A, IGF2, IL2RB, KHSRP, KRT7, LAMC2, LEP, LINC02210-CRHR1, LMO3, MC4R, NEGR1, NGF, NPY5R, NR3C1, NR3C2, NTRK1, NTRK2, NTRK3, OPRD1,
OR2AG1, OXTR, PPARA, PSIP1, PSMB6, RASGRF2, RLN3, RXFP3, SCLY, SIGLEC7, SLC6A3, SLC6A4, SOX2-OT, TAL1, TNFRSF1B, TPH2, UTS2, WASF1, WASF2, WASF3, YY1

Set: Eating Disorders
